GO term: positive regulation of growth plate cartilage chondrocyte proliferation
Species: Rattus norvegicus
Database: Gene Ontology annotations
Description: Any process that increases the rate, frequency, or extent of the multiplication or reproduction of chondrocytes in a growing endochondral bone, resulting in the expansion of a cell population.
Identifier: GO:0061913
Parent terms: is a regulation of growth plate cartilage chondrocyte proliferation; is a positive regulation of cell population proliferation
Regulates: positively regulates growth plate cartilage chondrocyte proliferation
Aspect: biological process
Evidence codes: IMP mutant phenotype

Genes annotated directly (1):
- Por (cytochrome p450 oxidoreductase): involved in, IMP PMID:19264869
